CPSF3
Homo sapiens, Harmonizome dataset NURSA Protein-Protein Interactions

cleavage and polyadenylation specific factor 3, 73kDa. This gene encodes a member of the metallo-beta-lactamase family. The encoded protein is a 73kDa subunit of the cleavage and polyadenylation specificity factor and functions as an endonuclease that recognizes the pre-mRNA 3'-cleavage site AAUAAA prior to polyadenylation. It also cleaves after the pre-mRNA sequence ACCCA during histone 3'-end pre-mRNA processing. [provided by RefSeq, Oct 2012] (NCBI Entrez Gene Database, 51692)

Link: http://www.ncbi.nlm.nih.gov/gene/51692
Set type: interacting protein
Association: protein-protein associations by co-occurrence of proteins in complexes recovered using IP-MS
Measurement: protein complex by immuno-precipitation followed by mass spectrometry

Genes (7):
CPSF2, CPSF1, WDR33, CPSF4, CSTF2T, P4HA1, CSTF2
